Relations of Homo sapiens SNAP23P1 in curated interaction databases, through Pathway Commons

SNAP23P1 interacts with YWHAG (BioGRID) [PMID 15324660].